PMC3148569__F6
Homo sapiens, Harmonizome dataset PFOCR Pathway Figure Associations 2023

Perturbed TGFB/Smad and mitogen-activated protein kinase signalling pathways in Dupuytren's fibroblasts (Pathway Figure Optical Character Recognition, )

Study: PMC3148569
Link: https://pfocr.wikipathways.org/figures/PMC3148569__F6.html
Set type: pathway

Genes (7):
- BMP6 (bone morphogenetic protein 6)
- SMAD4 (SMAD family member 4)
- SMAD3 (SMAD family member 3)
- SMAD2 (SMAD family member 2)
- COL1A2 (collagen type I alpha 2 chain)
- CCN2 (cellular communication network factor 2)
- TGFBR2 (transforming growth factor beta receptor 2)
